Set: GOBP_LIPOPOLYSACCHARIDE_MEDIATED_SIGNALING_PATHWAY
Species: Homo sapiens
Database: MSigDB 2026.2.Hs, GO biological process
Description: lipopolysaccharide-mediated signaling pathway
Exact source: GO:0031663

Members (61):
ACOD1, BCL10, BMP6, BPI, CACTIN, CARD16, CARD8, CD14, CD180, CD36, CD55, CD6, CX3CL1, DEFB114, DEFB118, GSK3A, GSK3B, HCK, IL37, IRAK1, IRAK2, IRAK3, IRAK4, JAK2, LACRT,
LBP, LILRA2, LTF, LY86, LY96, LYN, MALT1, MIF, MTDH, MYD88, NFKBIL1, PLCG2, PRKCA, PRKCE, PTAFR, PTPN11, PTPN22, PTPN6, SASH1, SCARB1, SCIMP, SIGIRR, SIRPA, SMAD3, SPI1,
TICAM1, TICAM2, TLR1, TLR2, TLR4, TLR6, TNF, TNFAIP3, TRAF6, TRIB1, TRIM5
